ZFP37 (ZFP37 zinc finger protein)
Homo sapiens, DoRothEA, low-confidence levels D and E

Confidence scale: A (highest, curated) to E (lowest, predicted from motifs or co-expression)

Confidence E, positive mode of regulation (91):
- GOPC (golgi associated PDZ and coiled-coil motif containing)
- IFT56 (intraflagellar transport 56)
- ZNF583 (zinc finger protein 583)
- ZNF585B (zinc finger protein 585B)
- UNC119B (unc-119 lipid binding chaperone B)
- FAM133B (family with sequence similarity 133 member B)
- ZBTB6 (zinc finger and BTB domain containing 6)
- FAM161B (FAM161 centrosomal protein B)
- ZNF426 (zinc finger protein 426)
- ZFP82 (ZFP82 zinc finger protein)
- ZFP1 (ZFP1 zinc finger protein)
- ZKSCAN5 (zinc finger with KRAB and SCAN domains 5)
- ZNF470 (zinc finger protein 470)
- CCDC121 (coiled-coil domain containing 121)
- SP4 (Sp4 transcription factor)
- FAM161A (FAM161 centrosomal protein A)
- PCNX4 (pecanex 4)
- MTO1 (mitochondrial tRNA translation optimization 1)
- BMI1 (BMI1 proto-oncogene, polycomb ring finger)
- MTERF1 (mitochondrial transcription termination factor 1)
- PRIMPOL (primase and DNA directed polymerase)
- CEP126 (centrosomal protein 126)
- RTL5 (retrotransposon Gag like 5)
- ZNF582 (zinc finger protein 582)
- ZNF619 (zinc finger protein 619)
- AASDH (aminoadipate-semialdehyde dehydrogenase)
- BBS10 (Bardet-Biedl syndrome 10)
- ZNF614 (zinc finger protein 614)
- ZNF180 (zinc finger protein 180)
- ZKSCAN7 (zinc finger with KRAB and SCAN domains 7)
- PABPC5 (poly(A) binding protein cytoplasmic 5)
- USP51 (ubiquitin specific peptidase 51)
- ZFX (zinc finger protein X-linked)
- ZNF569 (zinc finger protein 569)
- ZNF527 (zinc finger protein 527)
- ZSCAN12 (zinc finger and SCAN domain containing 12)
- TTF1 (transcription termination factor 1)
- ZNF175 (zinc finger protein 175)
- COIL (coilin)
- NME7 (NME/NM23 family member 7)
- SETMAR (SET and mariner transposase domain methyltransferase)
- NKAPD1 (NKAP domain containing 1)
- HELQ (helicase, POLQ like)
- ZNF132 (zinc finger protein 132)
- ZNF354C (zinc finger protein 354C)
- BRD3OS (BRD3 opposite strand)
- ZNF181 (zinc finger protein 181)
- ARMCX2 (armadillo repeat containing X-linked 2)
- CWC22 (CWC22 spliceosome associated protein)
- ZMYM1 (zinc finger MYM-type containing 1)
- THUMPD1 (THUMP domain 1 NAT10 acetyltransferase adaptor)
- ZNF627 (zinc finger protein 627)
- OBI1 (ORC ubiquitin ligase 1)
- ZBED8L (ZBED8 like)
- ZNF502 (zinc finger protein 502)
- MSANTD4 (Myb/SANT DNA binding domain containing 4 with coiled-coils)
- ZFP90 (ZFP90 zinc finger protein)
- ZNF214 (zinc finger protein 214)
- TOR1AIP1 (torsin 1A interacting protein 1)
- ZNF879 (zinc finger protein 879)
- HERPUD2 (HERPUD family member 2)
- ELP2 (elongator acetyltransferase complex subunit 2)
- LRRC49 (leucine rich repeat containing 49)
- LATS1 (large tumor suppressor kinase 1)
- FKBP7 (FKBP prolyl isomerase 7)
- CNOT10 (CCR4-NOT transcription complex subunit 10)
- ZNF501 (zinc finger protein 501)
- ZNF268 (zinc finger protein 268)
- GABPA (GA binding protein transcription factor subunit alpha)
- NAP1L2 (nucleosome assembly protein 1 like 2)
- WDR35 (WD repeat domain 35)
- C3orf38 (chromosome 3 open reading frame 38)
- ATG4C (autophagy related 4C cysteine peptidase)
- GALC (galactosylceramidase)
- ZNF549 (zinc finger protein 549)
- ZNF781 (zinc finger protein 781 (pseudogene))
- PLEKHH2 (pleckstrin homology, MyTH4 and FERM domain containing H2)
- ZNF615 (zinc finger protein 615)
- THAP5 (THAP domain containing 5)
- MYNN (myoneurin)
- RNF20 (ring finger protein 20)
- CEP162 (centrosomal protein 162)
- ZNF883 (zinc finger protein 883)
- TCFL5 (transcription factor like 5)
- METTL14 (methyltransferase 14, N6-adenosine-methyltransferase non-catalytic subunit)
- ZNF322 (zinc finger protein 322)
- ZNF14 (zinc finger protein 14)
- SMARCAD1 (SNF2 related chromatin remodeling ATPase with DExD box 1)
- ZNF230 (zinc finger protein 230)
- TRIM23 (tripartite motif containing 23)
- PIGC (phosphatidylinositol glycan anchor biosynthesis class C)
